# RP11-543G18.1

Organism: Homo sapiens
Source: miEAA, NPInter mature

microRNAs (1):
- hsa-miR-409-5p
